microRNA set: Highly expressed in Sebocyte
Species: Rattus norvegicus
Database: miEAA, Cellular miRNAome Highly expressed mature

microRNAs (10):
rno-let-7c-5p rno-miR-205 rno-miR-92a-3p rno-let-7f-5p rno-miR-21-5p rno-miR-31a-5p rno-miR-27a-3p rno-miR-22-3p rno-miR-181a-5p rno-miR-100-5p
